# Noc2p-Noc3p complex

Organism: Gallus gallus
Source: Gene Ontology annotations
Aspect: cellular component
Evidence codes: IBA biological aspect of ancestor

A heterodimer associated with 66S preribosomes; predominantly nucleoplasmic, but also locates to the nucleolus; involved in ribosomal large subunit biogenesis.

Genes annotated directly (1):
- NOC2L (NOC2 like nucleolar associated transcriptional repressor): part of, IBA

Identifier: GO:0030691
Parent terms: is a Noc complex; part of preribosome, large subunit precursor
